Organism: Mus musculus
Source: Rat Genome Database Pathway Ontology annotations
Further genes annotated only to more specific terms: 455
Evidence codes: TAS traceable author statement

Genes annotated directly (2):
- Lep (leptin): TAS PMID:17010638
- Lepr (leptin receptor): TAS PMID:17010638

Pathway: energy homeostasis pathway
Those pathways involved in the balance between energy uptake and energy expenditure. Disturbance of this equilibrium has been linked to various conditions including obesity.
Identifier: PW:0000357
Parent terms: is a homeostasis pathway
Child terms with annotated genes: citric acid cycle pathway (32); insulin signaling pathway (165); mTOR signaling pathway (126); altered energy homeostasis pathway (12); leptin system pathway (11); melanocortin system pathway (24); ghrelin system pathway (2); adenosine monophosphate-activated protein kinase (AMPK) signaling pathway (23); oxidative phosphorylation pathway (147)
